Set: PANC-02-03
Species: Homo sapiens
Database: Harmonizome dataset COSMIC Cell Line Gene Mutation Profiles
Set type: cell line
Association: gene-cell line associations by mutation of gene in cell line
Measurement: gene mutation by data aggregation

Genes (227):
COL4A4, RPL3L, FNIP2, PMPCA, MAST2, BAZ1A, TRPC3, MUC16, OR2AK2, PIAS4, MTCH2, TNPO1, FLG, WIPF3, UNC45B, KMT2C, ADRA1A, RASGRP4, CT47B1, PPP2R5C, PCDHG@, TMTC1, ADCY6, PSG2, TTLL5,
KAT6B, BSN, COL5A1, ARHGEF19, PCDHA5, DNAH1, MYH9, VCAN, SPTAN1, NLRC5, IFT52, MAP3K21, SMG5, TSGA10IP, NSMF, STAMBPL1, SLC6A12, CACNA1I, OR13H1, EVC2, ACY1, GLP2R, MYBPC3, ADHFE1, VAC14,
CTSV, DOLK, CBLIF, SRRM2, NPTX1, CCN4, ZNFX1, PAPPA, DHRS11, ABRAXAS1, MBD6, OR2J3, KDR, NWD2, KRAS, OBSCN, ACTB, TTLL12, SLAMF7, COL4A3, PIK3AP1, MRPL19, OTOP1, RMDN2, WNK3,
TP53, MUC4, WDR36, GREB1L, PSMC3IP, FAM133A, ITSN2, DCHS2, ZNF358, LRRC37A3, IGF2R, SIPA1L2, COL18A1, OR2L2, TTN, SAR1A, POLQ, SERINC2, SBNO2, MPO, DDX46, LRRC7, COL2A1, CLCN2, HS6ST1,
RAB31, ZNF107, ERCC5, PLIN4, OBP2A, ECPAS, PLXDC2, CARD11, UTRN, UNC5C, PTN, SLC35D4, OR51F2, PCDHGA2, FEN1, DCTN3, ABCC5, HDLBP, CC2D1A, SLC35G5, OR10G9, LILRB2, CCDC146, VSIG10L, PKD1L3,
JCAD, TBC1D17, ZFHX4, VILL, BRCA1, RPF1, PRSS35, TTC12, TECTA, KIAA1614, YEATS2, COL17A1, LILRA4, SEMG2, POMGNT1, RIOX2, CDH23, CD300LG, AFF2, NEB, TAF4, RAD51AP2, RSPH6A, SLC15A2, CDKN2A,
MELTF, CENPT, PLOD3, HSPA13, HAUS3, SMAD4, TTC39B, FSHR, PLXNB2, MCTS1, TAB1, MAGED1, YME1L1, DIP2B, TECPR2, FMN2, ATP10B, PNPLA6, ITGA7, GFI1, MAGI1, ABHD12, AKR1A1, IL19, AGFG2,
OXER1, FAT3, OSCP1, IL33R, ZNF429, TTI1, MUC12, SAMD14, SOX17, CFTR, SYN3, PDIK1L, GAB3, PLCD3, ASNSD1, COL25A1, EFNB2, KNDC1, ARID1A, EPHX2, DIAPH2, MC2R, PES1, ZNF493, INHBA,
SAMD4B, NRCAM, KEL, KIF3C, CATSPERG, GEMIN5, FAM187B, KLKB1, UBXN4, SF3A1, MAN1A2, SUSD1, SOWAHB, KIFBP, SCN11A, CACNB2, SUB1, BCLAF1, ZSCAN5B, SRGAP2, PCNX3, ZBTB21, CARD14, ZNF716, FBXO7,
ISLR, GLYATL3
